# GOBP_REGULATION_OF_NERVOUS_SYSTEM_PROCESS

Organism: Homo sapiens
Source: MSigDB 2026.2.Hs, GO biological process

regulation of nervous system process

Members (125):
ABAT ACP3 ADORA1 ADRB2 APP ATPSCKMT AVP AVPR1A BAIAP2 CARTPT CBLN1 CCL3 CCN3 CDK18 CHRNA2 CHRNA7 CHRNB4 CST7 CUX2 DAG1 DICER1 DLG4 DVL1 EGR2 EIF2AK3
EIF4A3 ELOVL4 FABP5 FGF12 FMR1 GBA1 GHRL GHSR GLRA1 GPR171 GRIA1 GRIK2 GRIN1 GRIN2A GRIN2B GRIN2C GRIN2D GRM1 GRM5 GRP HCRT HTR2C IGF1 IL10 IL10RA
ITGA2 ITGAX JAM2 LPIN1 LRRK2 MAG MAPK8IP2 MGLL MIR30B MRGPRX1 MTMR2 MTNR1B MYRF NALCN NALF1 NCMAP NLGN1 NLGN2 NLGN3 NLGN4X NMU NOS3 NPY2R NRDC NRXN1
NTSR1 OPRPN PARD3 PIRT PNOC PRKAR1B PRKCZ PRKN PTEN PTK2B QKI RELN RGS4 RIMS1 RIMS2 RNF10 RNF220 ROCK2 S100B SHANK1 SHANK3 SLC8A2 SLC8A3 SMR3A SMR3B
SOX10 SPX SSH1 STX1A STX1B TAC1 TAC4 TBC1D24 TENM4 TMEM100 TMEM108 TMEM25 TMEM98 TNF TNFRSF1B TNFRSF21 TPPP TRPA1 UNC13B UNC79 UNC80 WNT7A ZFHX2 ZMYND8 ZNF488

Exact source: GO:0031644
